Relations of Saccharomyces cerevisiae UFD1 in curated interaction databases, through Pathway Commons

UFD1 interacts with CCR4 (BioGRID) [PMID 29158339]; FBP1 (IntAct) [PMID 16554755]; HMG2 (IntAct/BioGRID) [PMID 16179952, 28077573]; MRM1 (IntAct) [PMID 16554755]; MRPS28 (IntAct) [PMID 16429126]; NDC80 (BioGRID) [PMID 17634282]; PRC1 (IntAct) [PMID 16179952]; RAD52 (IntAct/BioGRID) [PMID 23624404]; RPL18A (BioGRID) [PMID 23358411]; RPS27A (BioGRID) [PMID 12847084]; SAE2 (BioGRID) [PMID 9236779]; SSA2 (IntAct) [PMID 16429126].